Organism: Mus musculus
Source: RegNetwork

Targets (11):
Nphp4, Emx1, Tcf7l1, Tcf3, Myod1, Id4, Tcf4, Runx1t1, Cops5, Cops6, Tcf12

Regulator: Id3 (inhibitor of DNA binding 3)
